# PERK-mediated unfolded protein response

Organism: Macaca mulatta
Source: Gene Ontology annotations
Aspect: biological process
Evidence codes: IEA electronic annotation

The series of molecular signals mediated by the endoplasmic reticulum membrane stress sensor PERK (PKR-like ER kinase). Begins with activation of PERK in response to endoplasmic reticulum (ER) stress and ends with regulation of a downstream cellular process, e.g. transcription. The main substrate of PERK is the translation initiation factor eIF2alpha. Serine-phosphorylation of eIF2alpha by PERK inactivates eIF2alpha and inhibits general protein translation. In addition, eIF2alpha phosphorylation preferentially increases the translation of selective mRNAs such as ATF4 (activating transcription factor 4), which up regulates a subset of UPR genes required to restore folding capacity.

Genes annotated directly: involved in, IEA (6):
- ATF4 (activating transcription factor 4)
- EIF2AK3 (eukaryotic translation initiation factor 2 alpha kinase 3)
- EIF2S1 (eukaryotic translation initiation factor 2 subunit alpha)
- NFE2L2 (NFE2 like bZIP transcription factor 2)
- QRICH1 (glutamine rich 1)
- RPAP2 (RNA polymerase II associated protein 2)

Identifier: GO:0036499
Synonyms: endoplasmic reticulum unfolded protein response; PERK signaling; PERK branch of UPR; PKR-like ER kinase signal transduction; UPR signaling by PERK stress sensor
Parent terms: is a ER-nucleus signaling pathway; is a endoplasmic reticulum unfolded protein response; is a integrated stress response signaling
